Organism: Xenopus tropicalis
Source: Alliance of Genome Resources disease annotations
Evidence codes: IEA electronic annotation

Associated genes (2):
- cdk4 (cyclin-dependent kinase 4): marker via orthology, IEA based on CDK4 (Hsa)
- cdk6 (cyclin-dependent kinase 6): marker via orthology, IEA based on CDK6 (Hsa)

Disease: non-functioning pancreatic endocrine tumor
Identifier: DOID:7698
Synonyms: Non-functioning endocrine pancreatic tumors
Parent terms: is a pancreatic cancer; is a islet cell tumor
